Organism: Homo sapiens
Source: Gene Ontology annotations
Aspect: biological process
Evidence codes: IBA biological aspect of ancestor; IEA electronic annotation; ISS sequence or structural similarity

Genes annotated directly (1):
- C14orf39 (chromosome 14 open reading frame 39): involved in, ISS; IBA; IEA

GO term: meiotic DNA double-strand break processing involved in reciprocal meiotic recombination
The cell cycle process in which the 5' to 3' exonucleolytic resection of the DNA at the site of the break to form a 3' single-strand DNA overhang occurs resulting in double strand break formation and repair through a double Holliday junction intermediate.
Identifier: GO:0010705
Parent terms: is a meiotic DNA double-strand break processing; part of reciprocal meiotic recombination
